Organism: Mus musculus
Source: TransmiR v3, literature

Activated microRNAs (2):
- mmu-mir-149: AKR, ChIP; PMID 34140005
- mmu-mir-92a-1: brown adipocytes, ChIP; PMID 35734423

Repressed microRNAs (4):
- mmu-mir-150: PMID 25757558
- mmu-mir-100: PMID 25757558
- mmu-mir-146a: PMID 25757558
- mmu-mir-27a: CHO-K1, ChIP; PMID 30745821

Transcription factor: Trp53 (transformation related protein 53)
